Organism: Homo sapiens
Source: ChEA3 tissue library, hematopoietic
Content: genes co-expressed with the factor in samples of this tissue

Co-expressed genes (300):
ZNF778 EIF4E NFS1 CTB-164L20.1 ZNF117 RP11-141C7.5 RP11-106D4.3 RP11-817O13.1 ANTXRLP1 TCFL5 LA16C-431H6.6 MOGAT3 ZKSCAN3 DEUP1 IFIT5 RP11-35N6.6 ZSCAN18 RP11-257K9.8 RGPD5 FRMPD1 PLA2G4C CPT1C NPFFR1 KCNJ13 A1BG
MAS1 SYNPO2L PCDHA5 PRR27 ZNF233 DACT3 SLC28A2 CCDC27 CA6 SULT2A1 SCIN TCF23 WASHC4 AP5M1 ANTXRL DNAL1 SSTR2 PIGR IQANK1 ZNF843 PLCH1 ZNF382 ADAM29 CTC-543D15.1 CHST6
YWHAQP5 ZNF969P TSPAN10 FAM216B RP11-209M4.1 DRAXIN HAP1 RERG PLXNA3 PLPP2 CFAP221 NUDT19P3 RP11-857B24.3 APOC1P1 HAMP FAIM RP11-597G23.1 FER1L4 GGT6 PCDHGA8 RP11-382D8.5 PDE4C TACC2 SH2D3A KIR3DX1
CACNB1 KCTD19 HMGB1P39 PRKN MAPT ONECUT3 FER1L5 DENND2A RP1-76C18.1 ZNF483 RNF207 PRAMEF19 SLC1A6 XKR9 PCDHB11 MYH7B EIF4E2P1 TTC16 GRAMD2A GTF2IRD1 RPL26P30 CFAP74 ATP6V0D2 UBE2Q2P2 MARVELD3
SLC29A4 CTB-50L17.14 MACROD2 RP11-77H9.1 CA5A RP11-44F14.1 FFAR2 EZH2P1 FAM169BP RP11-424E7.5 SAMD5 UGT8 SLC25A16 EFCAB6 CCNL2P1 FBLN7 ZIK1P1 CYP4B1 MOBP P2RX5-TAX1BP3 RFTN2 ABCB5 BNIP3P28 NANOGP1 GSDMC
CYP4F8 DGCR5 WTIP RSPH10B2 CLCN2 ZNF774 ZNF283 RP11-15G8.1 MYO15A IPO5P1 ZNF793 RP1-296G17.3 RIMS2 FAM3A TFAP4 CREG2 PGA3 RP5-961K14.2 MTND4P30 SPIRE2 ZBTB8B PPP2R2D DDX25 SLC1A2 TMEM130
SLC16A10 RP1-34L19.1 LRRC74B NIM1K AKR1D1 EYS AC016712.1 ZNF611 SCN3B CHRNB4 BNIP3P37 C3orf70 ADAMTS4 RP11-45J1.1 SVOP RSPH10B SEC14L6 SCRG1 ERN2 RP13-198D9.4 CA14 KLB CYP17A1 RP11-321E2.8 SLC7A14
ZNF713 TMPRSS12 PCDHB1 RP11-101O6.2 ANGPT4 DNAH7 ARPP21 CCDC38 HACE1 RP11-216N14.5 FUT2 GTF2IRD2 CYP2B7P SPATA21 VSTM4 CCDC192 RBM22P2 AC012454.4 AL365202.1 DMC1 ADGRG2 AC109486.1 ZDHHC8BP ACOXL OTUD7B
AC074019.2 VPS53 KCNE4 SYP SLC51A SV2C MIA POPDC1 LONRF2 TMC7 STRA6 OR4K1 GLB1L3 KCNN1 ZBTB8A GTF2IP7 MKRN9P PRELP FBXL8 ADGRF1 TSLIG3C TTYH1 RP11-169L17.3 STMND1 STAC2
Z97634.3 RPL15P3 ACBD7 RPLP0P2 DFFB DNAJC22 TBXA2R MOCS3 SRGAP3 LGI1 CCDC198 SLC24A2 HSPA4L TTLL9 CHRNB1 CCDC157 PGBD5 UEVLD ATG10 LRRC49 LYPD5 BMP7 AC092933.4 SLC47A1 PLCD4
WFDC3 ATCAY GBP6 FITM2 ARHGEF4 SLC52A1 IYD PRSS27 MIR9-1HG WNK4 RAB42 GREB1 FAM227A C2orf92 UPB1 AC110926.4 ADRB3 SPATA6L INSC CNDP1 RP11-229P13.2 TLCD2 RP11-286N22.8 PIGP WNT9B
ZNF320 MGAT4C PSMG4 SIM2 RP11-1012A1.4 FLJ42102 MTFMT TAC4 FRMPD3 RP11-347C12.3 TMEM191C DNAJC5B ESR2 ZNF496 CACNA1A IL12RB1 CTRC ANKRD65 KSR2 E2F5 PTK6 BMPR1A IGHVII-23-1 DUOX1 IMMT

Transcription factor: ZNF154 (zinc finger protein 154)
